Term: muscle
Species: Sus scrofa
Database: TISSUES (Jensen lab), knowledge channel; confidence from 1 to 5
Description: A body tissue consisting of long cells that contract when stimulated and produce motion.
Identifier: BTO:0000887
Parent terms: is a muscular system
Child terms with annotated genes: cardiac muscle (5); skeletal muscle (27); smooth muscle (11)
Aspect: BrendaTissueOBO

Genes annotated directly: confidence 4, UniProtKB-RC (19):
- LDHA (lactate dehydrogenase A)
- STAT2 (signal transducer and activator of transcription 2)
- LDHB (lactate dehydrogenase B)
- NRAS (NRAS proto-oncogene, GTPase)
- CAV1 (caveolin 1)
- UGP2 (UDP-glucose pyrophosphorylase 2)
- COPS6 (COP9 signalosome subunit 6)
- TOP2A (DNA topoisomerase II alpha)
- SMAD3 (SMAD family member 3)
- SMAD4 (SMAD family member 4)
- PDHA1 (pyruvate dehydrogenase E1 subunit alpha 1)
- JAK2 (Janus kinase 2)
- MSTN (myostatin)
- IFRD1 (interferon related developmental regulator 1)
- BTG3 (BTG anti-proliferation factor 3)
- DES (desmin)
- CACNG1 (calcium voltage-gated channel auxiliary subunit gamma 1)
- RPN1 (ribophorin I)
- SMAD2 (SMAD family member 2)

Further genes annotated to more specific terms (42):
- CCNG1 (cyclin G1)
- DESI2 (desumoylating isopeptidase 2)
- CNN1 (calponin 1)
- CFL2 (cofilin 2)
- ENO3 (enolase 3)
- PKIA (cAMP-dependent protein kinase inhibitor alpha)
- PGRMC1 (progesterone receptor membrane component 1)
- PGK1 (phosphoglycerate kinase 1)
- TPM4 (tropomyosin 4)
- ACADM (acyl-CoA dehydrogenase medium chain)
- AK1 (adenylate kinase 1)
- GOT2 (glutamic-oxaloacetic transaminase 2)
- CAMK2D (calcium/calmodulin dependent protein kinase II delta)
- SELENOW (selenoprotein W)
- CD9 (CD9 molecule)
- GOT1 (glutamic-oxaloacetic transaminase 1)
- ATP5ME (ATP synthase membrane subunit e)
- ACYP2 (acylphosphatase 2)
- TXNIP (thioredoxin interacting protein)
- ATP1B4 (ATPase Na+/K+ transporting family member beta 4)
- IGFBP5 (insulin like growth factor binding protein 5)
- CNN2 (calponin 2)
- CAPN3 (calpain 3)
- CAPN2 (calpain 2)
- TNNC1 (troponin C1, slow skeletal and cardiac type)
- CKM (creatine kinase, M-type)
- CAPN1 (calpain 1)
- CAV3 (caveolin 3)
- MYH11 (myosin heavy chain 11)
- SRSF1 (serine and arginine rich splicing factor 1)
- GAPDH (glyceraldehyde-3-phosphate dehydrogenase)
- CPT1B (carnitine palmitoyltransferase 1B)
- TUBB4A (tubulin beta 4A class IVa)
- PRKAG3 (protein kinase AMP-activated non-catalytic subunit gamma 3)
- PRKAR2A (protein kinase cAMP-dependent type II regulatory subunit alpha)
- S100A11 (S100 calcium binding protein A11)
- RND3 (Rho family GTPase 3)
- RPLP0 (ribosomal protein lateral stalk subunit P0)
- CHI3L1 (chitinase 3 like 1)
- TUBB (tubulin beta class I)
- AGTR1 (angiotensin II receptor type 1)
- CA3 (carbonic anhydrase 3)
